N-acetyllactosaminide 3-alpha-galactosyltransferase activity
Sus scrofa, Gene Ontology annotations

Catalysis of the reaction: beta-D-galactosyl-(1,4)-beta-N-acetyl-D-glucosaminyl-R + UDP-galactose = alpha-D-galactosyl-(1,3)-beta-D-galactosyl-(1,4)-beta-N-acetyl-D-glucosaminyl-R + UDP.

Identifier: GO:0047276
Synonyms: beta-galactosyl-N-acetylglucosaminylglycopeptide alpha-1,3-galactosyltransferase activity; N-acetyllactosaminide alpha-1,3-galactosyltransferase activity
Parent terms: is a UDP-galactosyltransferase activity
Aspect: molecular function
Evidence codes: IEA electronic annotation; ISS sequence or structural similarity

Genes annotated directly (1):
- GGTA1 (glycoprotein alpha-galactosyltransferase 1): enables, IEA; ISS
